regulation of stress fiber assembly
Bos taurus, Gene Ontology annotations

Any process that modulates the frequency, rate or extent of the assembly of a stress fiber, a bundle of microfilaments and other proteins found in fibroblasts.

Identifier: GO:0051492
Synonyms: regulation of stress fibre formation
Parent terms: is a regulation of actin filament bundle assembly; is a regulation of actomyosin structure organization
Regulates: regulates stress fiber assembly
Child terms with annotated genes: positive regulation of stress fiber assembly (30); negative regulation of stress fiber assembly (11)
Aspect: biological process
Evidence codes: IBA biological aspect of ancestor; IEA electronic annotation

Genes annotated directly (1):
- ASAP3 (ArfGAP with SH3 domain, ankyrin repeat and PH domain 3): involved in, IBA; IEA

Genes annotated directly: involved in, IEA (4):
- RAC1 (Rac family small GTPase 1)
- WAS (WASP actin nucleation promoting factor)
- ACTG1 (actin gamma 1)
- FHOD1 (formin homology 2 domain containing 1)

Further genes annotated to more specific terms (37):
ABL1, APOA1, ARHGEF10, ARHGEF10L, ARHGEF15, ARHGEF18, CCDC88A, CGNL1, DLC1, E1BHJ0, EPHA1, EVL, F11R, INPP5K, ITGB1BP1, LIMK1, LPAR1, MYOC, NF2, NRP1, PAK1, PAK2, PFN1, PFN2, PFN3,
PHLDB2, PPM1E, PPM1F, RHOC, RHPN2, ROCK2, S100A10, SERPINF2, SFRP1, SORBS3, WASF2, WNT4
